Organism: Homo sapiens
Source: DisGeNET, all sources
Class: Disease or Syndrome

Score below 0.1, mostly text-mined (8):
IL6, CCR5, CXCR3, IL6R, MMP2, MMP9, TNF, DEK

Disease: Polyarticular juvenile idiopathic arthritis
UMLS: C4521004
